# ER-dependent peroxisome organization

Organism: Mus musculus
Source: Gene Ontology annotations
Aspect: biological process
Evidence codes: IEA electronic annotation; ISO sequence orthology

A process of peroxisome organization in which assembly or arrangement of constituent parts takes place in the endoplasmic reticulum.

Genes annotated directly (2):
- Pex16 (peroxisomal biogenesis factor 16): involved in, IEA; ISO
- Sec16b (SEC16 homolog B, endoplasmic reticulum export factor): involved in, IEA; ISO

Identifier: GO:0032581
Synonyms: endoplasmic reticulum-dependent peroxisome organization; ER-dependent peroxisome organisation
Parent terms: is a peroxisome organization
